neuron to neuron synapse
Canis lupus familiaris, Gene Ontology annotations

A synapse in which pre and post-synaptic cells are neurons.

Identifier: GO:0098984
Parent terms: is a synapse
Child terms with annotated genes: asymmetric synapse (217); hippocampal mossy fiber to CA3 synapse (19)
Aspect: cellular component
Evidence codes: IEA electronic annotation

Genes annotated directly (1):
- RS1 (retinoschisin 1): located in, IEA

Further genes annotated to more specific terms (229):
SRCIN1 PTPRS SYNDIG1 RPL14 LRFN4 SHISA8 GPR158 NOS1 SEMA4F ARHGAP44 GAP43 LRFN5 TANC1 GRIA3 PTEN C9orf72 ARHGEF2 MAPKAPK2 C1QL2 NTRK2 DMTN DLG3 DAGLA IQSEC2 CAMK2A
GRIN3B DROSHA USP8 BSN CLSTN2 RTN4 DTNBP1 EPHB2 MPDZ INSYN2A ITGB1 RTN3 GRIK3 ABLIM1 LRRC4B ADGRB1 NCS1 GRIN2C SCRIB SORCS2 GRIK2 ADD3 CAMK2B ARHGEF9 GRID2IP
PRR7 SLITRK3 GRID1 GPHN RTN2 ELFN2 CTNNA2 CAMK2D LRFN2 NGFR SYN2 TSC2 CTNNB1 GRIN2B DCC LIN7B ADGRB3 MAPKAPK5 SHISA9 GRIN2A SHANK2 PRKAR1B SHANK3 PAK6 ADD1
ATP7A GPER1 DLG4 ADGRA1 GRIN3A LRRC1 GSK3B CACNG2 SHISA7 PLEKHA5 GRIA1 BCR EFNB3 SYNGAP1 LINGO3 NOTCH1 USP50 AKAP5 GRM5 GNG3 INPP4A IGSF9B DLG1 GRIN1 CAMK1
IGSF21 RPS27 BMPR2 SLC8A3 LIN7C DLG5 MIB1 CTNND2 SLC30A3 LRRC7 NETO2 KLHL17 EIF3A C1QL3 NETO1 CNKSR2 GRIN2D NPTN DLG2 UBE3B DVL1 RGS7BP ADD2 PALM CASP3
ALS2 PPP1R9B RNF112 KALRN CAMK2G PRKN LNX1 PPP1R9A SORCS3 GSG1L DNAJC6 RPS25 PPP1CA RPS3 CRHR1 EEF2K ELFN1 ADCY8 SYN1 CACNG3 RTN1 SYT11 NEURL1 HOMER1 HOMER3
GRIK5 GRID2 HOMER2 SEMA4C ABHD17A CDH2 SH2D5 CACNG5 OPCML CAP2 ERBIN PTK2B C1QL1 MAPK8IP2 CACNG4 SHISA6 PLPPR4 ERBB4 ABHD17C CACNG8 PDYN GNAI2 SAMD14 FBXO45 SLITRK1
GRM1 INSYN1 SORT1 ABHD17B CACNA1C RGS14 DBNL PRICKLE1 EPS8 TMEM108 MAP2 MAP1B DPYSL2 PICK1 SIGMAR1 SRGAP2 SYN3 ADAM22 CLSTN3 LRRC4C EGLN1 SHANK1 ADAM10 TAX1BP3 PSD
CSMD2 PLXNC1 IQSEC3 PDPK1 PKP4 PTPRO LOC483087 LRRC4 PRKCG RPS13 LIN7A A0A8I3MU88 SEMA4B ATP2B2 QTRT1 NAPEPLD BDNF PLXNA4 NECTIN3 LRFN1 CALB1 MAPKAPK3 FGF22 BNIP3 GOPC
ARHGAP33 DGCR8 DISC1 CACNG7
